PMC4384327-12859 2014 432 MOESM6 ESM.pdf-2-STAT2 STAT2
Homo sapiens, Enrichr library Rummagene transcription factors

Study: PMC4384327
Set type: gene sets mined from supplementary tables of open-access papers
Resource: https://rummagene.com/

Genes (66):
- A2M (alpha-2-macroglobulin)
- AKAP8L (A-kinase anchoring protein 8 like)
- ARHGDIA (Rho GDP dissociation inhibitor alpha)
- ARRB1 (arrestin beta 1)
- ARRB2 (arrestin beta 2)
- ATXN3 (ataxin 3)
- BCR (BCR activator of RhoGEF and GTPase)
- CDC34 (cell division cycle 34, ubiquitin conjugating enzyme)
- CDK1 (cyclin dependent kinase 1)
- CHUK (component of inhibitor of nuclear factor kappa B kinase complex)
- CKAP4 (cytoskeleton associated protein 4)
- CLTC (clathrin heavy chain)
- COIL (coilin)
- COPS6 (COP9 signalosome subunit 6)
- CPSF6 (cleavage and polyadenylation specific factor 6)
- CREB1 (cAMP responsive element binding protein 1)
- CSNK2B (casein kinase 2 beta)
- DDX19B (DEAD-box helicase 19B)
- DTNBP1 (dystrobrevin binding protein 1)
- FBXO7 (F-box protein 7)
- FSCN1 (fascin actin-bundling protein 1)
- GADD45G (growth arrest and DNA damage inducible gamma)
- GRB2 (growth factor receptor bound protein 2)
- HDAC5 (histone deacetylase 5)
- HSPH1 (heat shock protein family H (Hsp110) member 1)
- HUWE1 (HECT, UBA and WWE domain containing E3 ubiquitin protein ligase 1)
- IKBKG (inhibitor of nuclear factor kappa B kinase regulatory subunit gamma)
- IL7R (interleukin 7 receptor)
- ITCH (itchy E3 ubiquitin protein ligase)
- MAGED1 (MAGE family member D1)
- MAP2K6 (mitogen-activated protein kinase kinase 6)
- MAPK3 (mitogen-activated protein kinase 3)
- MEN1 (menin 1)
- MOB4 (MOB family member 4, phocein)
- MRPS22 (mitochondrial ribosomal protein S22)
- MVP (major vault protein)
- PAICS (phosphoribosylaminoimidazole carboxylase and phosphoribosylaminoimidazolesuccinocarboxamide synthase)
- PIK3CG (phosphatidylinositol-4,5-bisphosphate 3-kinase catalytic subunit gamma)
- PLCB3 (phospholipase C beta 3)
- PPP2R2B (protein phosphatase 2 regulatory subunit Bbeta)
- RARA (retinoic acid receptor alpha)
- RFWD3 (ring finger and WD repeat domain 3)
- RRBP1 (ribosome binding protein 1)
- RUVBL1 (RuvB like AAA ATPase 1)
- SAFB (scaffold attachment factor B)
- SMAD2 (SMAD family member 2)
- SMAD3 (SMAD family member 3)
- SMC4 (structural maintenance of chromosomes 4)
- SMURF2 (SMAD specific E3 ubiquitin protein ligase 2)
- SQSTM1 (sequestosome 1)
- SUMO1 (small ubiquitin like modifier 1)
- SUPT20H (SPT20 homolog, SAGA complex component)
- SYVN1 (synoviolin 1)
- TBC1D15 (TBC1 domain family member 15)
- TCERG1 (transcription elongation regulator 1)
- TGFBR1 (transforming growth factor beta receptor 1)
- TP63 (tumor protein p63)
- TRIP13 (thyroid hormone receptor interactor 13)
- UBE2H (ubiquitin conjugating enzyme E2 H)
- UBE2N (ubiquitin conjugating enzyme E2 N)
- UBE2NL (ubiquitin conjugating enzyme E2 N like (gene/pseudogene))
- UFD1 (ubiquitin recognition factor in ER associated degradation 1)
- VCP (valosin containing protein)
- WDR5 (WD repeat domain 5)
- XBP1 (X-box binding protein 1)
- XPO5 (exportin 5)
